# ATF4 (activating transcription factor 4)

Organism: Homo sapiens
Source: ChEA3 tissue library, pancreas
Content: genes co-expressed with the factor in samples of this tissue

Co-expressed genes (300):
MAPKAPK2, SNX9, ATXN1L, FAM168B, PHC2, RAB11FIP5, SRXN1, CEBPG, ZNF853, CHMP4B, GPAT4, MACO1, WDR45B, NR1D2, IFNGR1, TADA2B, PRDM4, GABARAPL1, PEX5, KLF11, GOLGA5, ZNF664, PPP1R15B, ZFAND5, JOSD1,
TRAM1, NFIL3, PPP2CB, EPAS1, GPRIN1, RNF19B, TEF, WDR37, ZFAND3, CCDC47, GCLC, RNF103, TMEM167B, ARL8B, FAM107B, KCMF1, MYO5B, STX3, CDR2, FEM1B, RAB5A, FOXJ3, JUND, USP38, UBE2J1,
RP11-872D17.8, ZNF263, RTL6, MFHAS1, ARFGAP3, RAB39B, UBAP1, CTDSP2, ZNF317, BAG5, SLC39A7, UBXN6, RP11-779O18.2, HNRNPDL, LIMS4, GAB2, EGLN1, PRRX1, PP2D1, LRRC3C, SLC7A1, RNF185, CCNY, WASL, RPS28P7,
LRIG1, MTMR3, HSP90B1, CDC50B, UBL3, ZFP91, CD93, TATDN2, FUBP3, ILRUN, TFPI2, CLDN12, FGFR1, BTBD6, UNC119B, DYNLL2, SH3GLB1, EDNRB, CTNNA1, HUS1B, BEND7, EPC2, GNA13, CSDE1, EDEM1,
ZMIZ1, SNRK, IP6K1, DPT, SLC7A11, KHNYN, SLC25A25, RRAGC, RBM15B, COG3, CTD-2331H12.5, TMED7, VGF, RAB11FIP1, IL11, SOCS5, SEL1L, BPNT2, CAMSAP1, ABHD2, CRY2, SEC61A1, NUS1, STK24, UFM1,
RAD23B, CHMP1B, CCAR2, KLF13, ALKAL2, DNAJA4, GEM, FNIP2, ASNS, SF3B2, WBP11, YTHDF1, MEF2D, BRD2, FUT5, MYO1B, KDR, JAK1, RETREG2, PRSS44P, COG1, UBE2FP1, SPIN1, SLC3A2, CSRNP2,
MAP3K2, SOWAHA, SAP30L, RHOQ, MAPK6, SARS1, SUSD6, SMAD7, SOCS7, TWF1, DUSP8, ACBD3, IL6ST, ERN1, GTPBP1, CHPF2, IRF2BP1, ADORA2BP1, TBC1D15, TACSTD2, NCOA5, ATP1B1, VPS37C, AFTPH, CSRNP1,
PPTC7, BCL2L2, GABRR2, DNAJB2, BSPRY, JPH1, LEMD3, USP7, CLGN, MRGPRE, MFSD6, SLC6A6, DENND6A, EWSR1, MIEF1, IFNA5, RNF6, BRPF3, LHFPL2, MSC, RNF148, HSPA5, PPP4R3A, UBE2Q1, ZNF800,
ZC3H12C, ARL8A, SCAMP5, EEIG1, TAB2, TGFA, PLA2G1B, CTC-559E9.9, P4HB, ZXDC, SERINC1, ECPAS, IL1R1, SESN2, PELI2, ATXN7L3B, TMEM127, TFIP11, ARHGEF35, CIRBP, TGFBRAP1, TBC1D9, PTPRM, SPSB1, RNF133,
TPRG1L, CLPS, ALKBH5, SETD7, IRS2, BCL2L11, WDR82, MEDAG, SCARB2, DDX3Y, CHMP2B, PDIA3, NCKAP1, MAPK8IP1, TDH, FHIP2A, RETREG1, SEC63, PLPP3, MRFAP1, SPECC1L, RYBP, CPEB2, LONRF1, SARAF,
CRY1, C7, FOXJ2, SUCO, EIF4B, KCTD2, GLIS3, BMI1, CYB561D1, HIRA, SGPP1, RAPGEF2, RP3-403A15.5, AC087350.1, RNF10, PDPK1, PDZD8, SLC25A46, OLFM1, NFE2L1, HIPK1, ARHGEF37, TAF7, PARP6, AFG3L2,
ACVR1B, AP1AR, CTRB2, SZRD1, C2orf69, ARPP19, AC068831.17, STK40, CLU, SEC24D, PIGA, POLR2B, GLS2, YTHDC1, KIAA0408, AC012314.1, AC012314.2, AC012314.3, AC012314.4, AC012314.5, AC012314.6, PPP4R1, BAHD1, KCTD18, PTGS2
